# positive regulation of TOR signaling

Organism: Dictyostelium discoideum
Source: Gene Ontology annotations
Aspect: biological process
Evidence codes: IBA biological aspect of ancestor; IEA electronic annotation; IMP mutant phenotype; ISS sequence or structural similarity

Any process that activates or increases the frequency, rate or extent of TOR signaling.

Genes annotated directly (6):
- rheb (Ras GTPase): acts upstream of or within, IMP PMID:22266904
- wdr24 (WD40 repeat-containing protein): involved in, IEA
- mapbpip (hypothetical protein): involved in, IEA
- DDB_G0291948 (hypothetical protein): involved in, IEA; ISS; IBA
- DDB_G0283567 (hypothetical protein): involved in, ISS
- sec13 (WD40 repeat-containing protein): involved in, IBA

Further genes annotated to more specific terms (14):
DDB_G0267776, DDB_G0274833, DDB_G0277257, DDB_G0280247, DDB_G0281111, DDB_G0292056, DDB_G0304683, DG1105, gskA, racE, ragA, ragC, rapA, rasC

Identifier: GO:0032008
Synonyms: positive regulation of target of rapamycin signaling pathway; positive regulation of target of rapamycin signalling pathway; positive regulation of TOR signaling pathway; positive regulation of TOR signalling pathway; up regulation of TOR signaling pathway; up-regulation of TOR signaling pathway
Parent terms: is a regulation of TOR signaling; is a positive regulation of intracellular signal transduction
Regulates: positively regulates TOR signaling
Child terms with annotated genes: positive regulation of TORC1 signaling (11); positive regulation of TORC2 signaling (6)
